Set: MCF7 BREAST
Species: Homo sapiens
Database: Enrichr library Cancer Cell Line Encyclopedia
Set type: genes highly expressed in a cancer cell line relative to other lines
Resource: https://portals.broadinstitute.org/ccle/home

Genes (170):
ABCA12, ACACB, ADAMTS19, ADCY5, AK7, ALDH3B2, ALOX15, ANXA9, APPBP2, BCAS2, BCAS3, BRIP1, C1orf56, C1QTNF6, C5AR2, CA4, CACNA1D, CALCR, CATSPER3, CCDC170, CCDC78, CCDC83, CCN5, CDYL2, CIB3,
CMYA5, COX6C, CRABP1, CT62, DCPH1, DEGS2, DNAAF1, DNASE1L2, DOCK8-AS1, DRC12, DRD1, DSCAM, DSCAM-AS1, DSCR8, DYNLRB2, EEIG2, EGR3, ELP2, EPB41L5, ESR1, FAM234B, FBP1, FLJ45983, FREM2, GATA3,
GDPD3, GFRA1, GNG13, GPATCH2, GPER1, GRB2, GREB1, GSC, GUCY1B2, H2AC8, H2AJ, H3C8, HEATR6, HIPK1, HMGCLL1, HTR1E, IFITM10, IGSF1, INHA, INSYN2A, ITPK1-AS1, KCNC3, KCNE4, KCNJ3, KCNK15,
KCNK2, LDHD, LGALS8-AS1, LILRA1, LIN7A, LINC00052, LINC01547, LMTK3, LOC100287813, LOC100505983, LOC100506409, LOC100506418, LOC100506847, LOC100652954, LOC100652972, LOC643355, LOC645431, LOC645722, LYPD6, MALRD1, MED13, MUCL1, MYO16, N4BP3, NCAM2,
NCOA3, NECAB1, NPY1R, NPY5R, NR1I3, NR2E3, NUP210L, PARD6B, PCDHB3, PFDN4, PGR, PLXNA4, PPM1D, PRLR, PRRT3, PSMC5, PSMD6, RAD51C, RERG, RGS22, RMND5B, RNFT1, RPS6KB1, RTN4RL1, SCUBE2,
SEMA4C, SENP8, SERPINA3, SERPINA5, SFXN1, SGCG, SIDT1, SKIC8, SLC12A5, SLC24A3, SLC27A6, SLC34A1, SLC39A6, SLC5A8, SLC6A14, SLC7A2, SOX3, SPAM1, SPATA9, SPDEF, SPPL2A, SPTSSB, STOML3, SULT2B1, SUSD4,
SYNPO2, SYT12, SYTL5, TACO1, TCHH, TEX14, TFF1, THOC7, TMEM175, TMEM64, TRAV39, TRIM37, TUBD1, UGT2B15, USP32, VTCN1, WDR73, XK, ZBTB42, ZNF778
